# GCUCAGG

Organism: Homo sapiens
Source: miEAA, miRBase Seed family mature

microRNAs (1):
- hsa-miR-3934-3p
